Organism: Mus musculus
Source: RegNetwork

Targets (416):
5430421N21Rik, Otoa, Ppfia4, Pde4dip, Dnm3, Osgin1, Hspa9, Hic1, Tulp1, Iqsec2, Uqcc1, Zfp827, Aicda, Spred3, Plcb2, P4ha2, Kcnh3, Cbfa2t2, Scn1b, Wdr82, Spsb4, Usp10, Eloa, Pak3, Pkp2,
Mnt, Dpp3, Adora1, Il13ra2, Pnpo, Eif5, Dok4, Phf21a, Ier2, Asphd2, Josd1, Ephb3, Rasl12, Pkdcc, Setd7, Otud3, BC048644, Foxk1, Plekhm3, Kcnma1, Src, Zc3hav1l, Ip6k2, Gria3, Mcrip2,
Senp7, Plxna2, Lonrf1, Rbm24, C030006K11Rik, Plekha1, Pip4k2b, Ccl1, Asb4, Ccni, Zscan12, Crocc, Slco3a1, Reps2, Slc4a4, Tcf15, Plekha6, Hnrnpa1, Ablim2, Scfd1, Aak1, Cd72, Zbtb2, Marcksl1, Katnip,
Prx, Cyb561d1, Adgrb1, Cdipt, Mll2, Tnfrsf19, 9030619P08Rik, Sp1, Add1, Dmrta2, C2cd2l, Tmem65, Brd10, Stmn4, Ywhaz, Zfp449, Nr6a1, Nfib, Gm525, Chd3, Rfx4, Ccdc22, Prpf19, Neo1, Igf2bp1,
Epb41l1, Macroh2a1, Ilf3, Fcgr1, Them6, Ttc17, Tanc2, Sec24c, Fgf17, Apba1, Rad51d, Htra1, Arpc4, Tnpo2, Sort1, Wiz, Cpxcr1, Hyal2, Bicdl2, Cnnm1, Zbtb4, Ankzf1, Erc1, Hmga2, Soat2,
Tex48, Adcyap1r1, Cpeb3, Myh8, Dclre1b, Itgb4, Fbxl18, Kdm5b, Sptbn4, Sox6, Cnih4, Pde4b, Itpr2, Nckipsd, Tbc1d22b, Spaca6, Rab3d, Scamp5, Plch2, Luc7l3, Plpp3, Maff, Dnajb12, Il17rd, Ntrk2,
Smyd5, Nav2, Dab2ip, Rasl10b, Ptprt, Cep95, Exoc5, Tinag, Inhbb, Tnfrsf12a, Lingo1, Id4, BC055111, Ubfd1, Crebl2, Tex264, Pbrm1, Cyb5b, Ubtd2, Asph, Oga, Sash1, Cd47, Ncdn, Ddi2,
Oas1h, Trp63, Bltp2, Tsr1, Gsc, Olfm1, Shroom1, Cbx5, Abhd8, Myo18a, Acin1, Mlec, Lhx6, Cluh, Cyb5rl, Gga1, Nherf1, P2rx1, Cst6, Eda, Rnf2, Ccdc97, Pitpnm3, Fam187b, Matn4,
Bbc3, Fbxl16, Fkbp1b, Myo9b, Lox, Brpf3, Fzd5, Rap1a, Ptprk, Igfbp5, Agbl5, Sntg1, Frmd4a, Map3k11, Ankrd52, Iffo2, Map3k1, Ctif, Ppp1r21, Wwtr1, Maz, Crtc2, Bhlhe22, Rgs9, Ncoa5,
Atrn, Pggt1b, Sncb, Rad23a, Lhx5, Clk3, Mc1r, Osbpl7, Eif4b, Tet3, Shkbp1, Cdc34, Axl, Itgae, Ttl, Tln2, Csnk1g1, Syt7, Fbxo41, Phlpp2, N4bp3, Slc45a3, Zfp704, Bcl2l2, Ddx3y,
Btg2, Atp1b4, Lmbr1l, Dock3, Pi4k2a, Wdr48, Cct3, Slc11a2, Zmat4, Nup93, Plcg1, Itga5, Zc3h10, Cntnap2, Pan2, Apbb1, Bpifb2, Rce1, Baiap2, Frs3, Ndst1, Vdac1, Csmd2, Dll1, Fam219a,
Nol4l, Kbtbd4, AI646023, Jade2, Git1, Stard3, Prtg, Mpz, Zfp335, Msrb3, Htra2, Xpr1, Zdhhc18, Kank4, Dgkk, Trpc4ap, Srrm4, Gpx2, Prps2, Serf2, Fam168a, Pgf, Mix23, Crb3, Fzr1,
Cacna1i, Speg, Robo3, Kcnk5, Arid5a, Xpnpep1, Col27a1, Ptgfrn, Pax3, Nucks1, Rap1b, Pxk, Bbs4, Ccdc13, Ipo9, Tirap, Txndc11, Catsper4, Hs6st2, A530095I07Rik, Aif1, Cenpo, S100a13, Lrfn2, Nrp2,
Bag4, Ebp, Fchsd1, Fam131a, Dhdh, Sncaip, Ntrk3, B3galt5, Cdk17, Dnajc16, Lsm2, Slco4a1, Ctcf, Vldlr, Jun, BC004004, Eif4a1, Obp2a, Dele1, Nfatc2ip, Snx25, Plcd4, Zfp646, Sema4g, Dnajc7,
Trabd2b, Pcdh19, Tmem50b, Kifc2, Tmem135, Tmem147os, Ssbp3, Hjv, Ccdc6, Atp2a2, Rsbn1l, Rmnd5a, Appl2, Foxo4, Fam81a, Vcf1, Zdhhc19, Alx4, Gm867, Flrt1, Bpifb6, Dcun1d5, Kat7, Kif5a, Faf1,
Mob3b, Phldb1, Slc39a5, Bcl2l11, Csn1s2a, Avl9, Hoxd4, Fbh1, Sntb2, Slc8a1, Notum, Tnks, Cops7a, Usf1, Hck, Dnase2a, Msi1, Enpp7, 2310061I04Rik, Rasal3, Dusp16, Tcf23, Pdgfra, B3gat3, Ggt6,
Mmp9, Luzp1, Fosl1, Isy1, Sf1, Ext1, Eif4g1, Pcdh15, Zfand3, Top1, Ctdnep1, Ndrg2, Rbx1, Adcy1, 1700030K09Rik, Pea15a

Regulator: mmu-miR-149-5p
